Phenotype: metal resistance: decreased (iron(2+) sulfate)
Species: Saccharomyces cerevisiae S288C
Database: Saccharomyces Genome Database phenotype annotations
Parent terms: is a metal resistance: decreased

Genes whose perturbation gives this phenotype (4):
- YAP5 (Yap5p): null, classical genetics PMID:18070921
- CAB1 (pantothenate kinase): reduction of function, classical genetics, permissive temperature (28°C), increased iron sensitivity PMID:33396642; reduction of function, classical genetics, galactose (2%) | permissive temperature (28°C), increased iron sensitivity at 28°C that is further exacerbated at 37°C PMID:36613877
- YFH1 (ferroxidase): null, classical genetics PMID:9271239
- AFT1 (DNA-binding transcription factor AFT1): activation, classical genetics, growth is inhibited by high concentrations of iron PMID:7720713
